Pigmentary retinopathy
Homo sapiens, DisGeNET, all sources

UMLS: C4551715
Class: Disease or Syndrome

Score below 0.1, mostly text-mined (11):
ATXN7, MSTO1, CACNA1A, ERG, OTX2, PMM2, POLG, SGSH, CLRN1, TWNK, PANK2
